GO term: sterol ester esterase activity
Species: Saccharomyces cerevisiae S288C
Database: Gene Ontology annotations
Description: Catalysis of the reaction: a sterol ester + H2O = a fatty acid + a sterol + H+.
Identifier: GO:0004771
Synonyms: sterol esterase activity
Parent terms: is a lipase activity; is a carboxylic ester hydrolase activity
Aspect: molecular function
Evidence codes: EXP inferred from experiment; IBA biological aspect of ancestor; IDA direct assay; IEA electronic annotation; IMP mutant phenotype

Genes annotated directly (4):
- YEH2 (sterol esterase): enables, IDA PMID:15632184; IMP PMID:15632184; IDA PMID:15713625; IEA; 1 more
- TGL1 (sterol esterase): enables, IDA PMID:15713625; EXP PMID:15922657; EXP PMID:28866104; IMP (occurs in vacuole) PMID:41108721; 2 more
- YEH1 (sterol esterase): enables, IDA PMID:15713625; IEA; IBA
- TGL4 (triacylglycerol lipase): enables, IDA PMID:20332534; IMP PMID:20332534; IEA
